Organism: Escherichia coli K-12 MG1655
Source: iModulonDB, dataset precise815
Method: independent component analysis of an RNA expression compendium
Expression variance explained: 0.07%

Member genes:
- metQ (b0197): L-methionine/D-methionine ABC transporter membrane anchored binding protein [Inorganic ion transport and metabolism]
- ycjM (b1309): glucosylglycerate phosphorylase [Carbohydrate transport and metabolism]
- ycjN (b1310): putative ABC transporter periplasmic binding protein YcjN [Carbohydrate transport and metabolism]
- ycjO (b1311): putative ABC transporter membrane subunit YcjO [Inorganic ion transport and metabolism]
- ycjP (b1312): putative ABC transporter membrane subunit YcjP [Inorganic ion transport and metabolism]
- ycjQ (b1313): putative zinc-binding dehydrogenase YcjQ [Amino acid transport and metabolism]
- ycjR (b1314): putative ketohexose-3-epimerase YcjR [Carbohydrate transport and metabolism]
- ycjS (b1315): putative oxidoreductase YcjS [Function unknown]
- ycjT (b1316): kojibiose phosphorylase [Carbohydrate transport and metabolism]
- ycjU (b1317): beta-phosphoglucomutase [Function unknown]
- ycjV (b1318): putative ABC transporter ATP-binding protein YcjV [Inorganic ion transport and metabolism]
- ompG (b1319): outer membrane porin G [Cell wall/membrane/envelope biogenesis]
- ycjW (b1320): putative LacI-type DNA-binding transcriptional regulator YcjW [Transcription]
- ynfM (b1596): putative transporter YnfM [Amino acid transport and metabolism]
- menI (b1686): 1,4-dihydroxy-2-naphthoyl-CoA hydrolase [Secondary metabolites biosynthesis, transport, and catabolism]
- ydiJ (b1687): putative FAD-linked oxidoreductase [Energy production and conversion]
- ilvM (b3769): acetolactate synthase II subunit IlvM [Amino acid transport and metabolism]

iModulon: YcjW iModulon
Regulator: YcjW
Category: Carbon Metabolism
Overlap with the known regulon: precision 65%, recall 100%
